developmental and epileptic encephalopathy, 35
Homo sapiens, GenCC gene-disease validity submissions

Identifier: MONDO:0014719

Genes (1):
- ITPA (inosine triphosphatase): strong (autosomal recessive, Labcorp Genetics (formerly Invitae)) PMID:17304144 PMID:19498443; supportive (autosomal recessive, Orphanet) PMID:26224535; strong (autosomal recessive, PanelApp Australia) PMID:12384777 PMID:19498443
